B.ppaa
Caenorhabditis elegans, Alliance of Genome Resources curated wild-type expression

post-embryonic cell of pedigree B.ppaa

Identifier: WBbt:0007075
Parent terms: is a apoptotic cell; is a post-embryonic cell

Genes expressed here (1):
- lin-29 (C2H2-type domain-containing protein;Zinc finger transcription factor lin-29): (Nematoda Life Stage, immunohistochemistry) PMID:9986728
